# histone H3K36 demethylase activity

Organism: Xenopus tropicalis
Source: Gene Ontology annotations
Aspect: molecular function
Evidence codes: IBA biological aspect of ancestor; ISS sequence or structural similarity

Catalysis of the removal of a methyl group from a modified lysine residue at position 36 of the histone H3 protein. This is a dioxygenase reaction that is dependent on Fe(II) and 2-oxoglutarate.

Genes annotated directly (2):
- kdm7a (lysine (K)-specific demethylase 7A): enables, ISS
- kdm8 (lysine (K)-specific demethylase 8): enables, ISS; IBA

Genes annotated directly: enables, IBA (4):
riox2 kdm4c riox1 kdm4a

Further genes annotated to more specific terms (2):
- kdm2a (lysine (K)-specific demethylase 2A)
- kdm2b (lysine (K)-specific demethylase 2B)

Identifier: GO:0051864
Synonyms: [histone-H3]-lysine-36 demethylase activity; histone demethylase activity (H3-K36 specific); histone H3-K36 demethylase activity; histone H3-lysine-36 demethylase activity; histone H3-methyl-lysine-36 demethylase activity; histone-lysine (H3-K36) demethylase activity
Parent terms: is a 2-oxoglutarate-dependent dioxygenase activity; is a histone H3 demethylase activity
Child terms with annotated genes: histone H3K36me/H3K36me2 demethylase activity (4)
